Organism: Homo sapiens
Source: ChEA3 tissue library, prostate
Content: genes co-expressed with the factor in samples of this tissue

Co-expressed genes (300):
ZBTB42, GAMT, YIF1B, EEFSEC, GSC, MRPL41, CYB561, ZNF511, MB, OXLD1, NDN, LDHD, FAM174C, SLC25A11, PAK4, SCAND1, REPIN1, TLE6, LRP3, FRAT2, SYNE4, DCXR, PEX16, CBX8, ECH1,
ANTKMT, RPS19BP1, GCAT, NDUFB4, ETV2, UBB, GATD3, FLYWCH2, NUDT16L1, TMEM141, MRPL57, ODAD3, ACY1, MRPL38, TST, IMP3, ECHS1, VPS25, ALOX15, SLC25A10, HSD17B8, HPR, AP1M2, POLDIP3, ADCK2,
BLVRB, MAGEA2, MED29, COMT, DHRS13, MID1IP1, ATP6V0E2, RAB5C, ELMO3, NR2F6, ISOC2, MLX, MAGEA6, PCCB, TLCD1, ECHDC3, SRSF8, SYNGR2, MCAT, PRDX2, MAGEA3, NSMCE3, ECI1, PYM1, SDHAF1,
ENDOG, CYREN, ASPHD1, RMDN3, CRYL1, AC018755.16, SNAPC2, EIF3K, NDUFB11, FARSA, HOXB13, HNRNPL, CHCHD10, ACO2, POLRMTP1, PTPA, PWWP2B, ATP6V1F, STAP2, MESP2, TNFSF13, LRFN2, RNF113A, UFSP1, ZNF524,
ZNHIT2, CSAG1, THEM6, MAGEA12, COX6B1, COQ9, NUDT8, MPP2, DRG2, ABCD1, RBBP8NL, F12, R3HCC1, TXN2, MRPL54, GUCD1, NAA38, CTSH, DDT, CSAG3, TMEM238, NDUFS3, NHERF1, NEIL2, SMIM45,
TTLL12, OVOL2, MACROD1, CLDND2, TKFC, MPI, ARPIN-AP3S2, CCDC106, EMC9, NLRX1, SLC39A3, ITPK1, SOX8, MRPL49, RPS15, SURF1, TPRN, RPL22L1, ZNF232, RPS9, PIERCE1, MAGEF1, SNRPN, YWHAE, PEX11G,
RPL18A, PODXL2, UQCRFS1, ACAD9, LRFN1, GARIN5A, GNB2, NHLRC4, POLR2I, ATG4D, APRT, MPND, HSD17B10, EIF4EBP3, PAGR1, TRAF4, POLD2, SOWAHB, TRIR, ACOT2, RPP25L, RGS9BP, TMED3, METTL26, PRDM12,
NDUFB10, COL26A1, LPCAT3, RPL7A, MCRIP2, PDX1, F8A3, UBL4A, ABCF3, NDUFA8, WNT10B, MRPL34, RPL27, METTL27, MRPL12, CSAG4, DNASE1L1, MLST8, ALDH18A1, PYCR1, RBM4, PQBP1, MPDU1, EID1, KLK15,
DDX28, MTCH2, PCYT2, COPG1, ZG16B, CDIP1, SELENOO, CASTOR1, AP1S1, FMC1, RP11-178C3.1, RP5-1028K7.3, CIB1, CMBL, P3H4, CISD3, TUT1, SMARCD2, UNC45A, ACTL10, CLPP, DGCR6L, C19orf73, COX5A, SCO2,
TGFBR3L, ABCC6P2, NIPSNAP1, SMKR1, HDDC3, RPL23, STXBP5L, TAFA4, SAP18, COMMD7, DLL3, AIF1L, GTF2H2B, PEX5, EN2, PNMA6A, COPS7A, LAGE3, ACP2, RPL18, CLDN7, HDHD3, UQCR11, CRB3, AP002414.1,
TALDO1, BCAP31, RPL29, MLF2, DDX49, PEBP1, SMPD2, HINT2, IFNL3P1, EID2, FASTK, ECSIT, FOXRED2, DEAF1, CNDP2, REEP6, FMC1-LUC7L2, INTS5, NAGLU, RP11-266L9.4, HAGH, ZNF32, MIF, MRM3, RSPH14,
UBA52, EEF2, DOLPP1, MAPK8IP1, ASCC2, ZIC2, RPS5, PSMD8, MRPL17, NDUFA7, C19orf81, RP11-77K12.1, PNPO, BEX3, DPP7, ATP5F1C, RP11-738O11.13, PFDN6, CCDC22, ALKBH5, NAGA, MRPL40, FAM162A, TREX1, MRPL18

Transcription factor: CEBPA (CCAAT enhancer binding protein alpha)
